PMC3149315__F1
Homo sapiens, Harmonizome dataset PFOCR Pathway Figure Associations 2023

Biosynthetic pathway of GSL and the CIRES procedure (Pathway Figure Optical Character Recognition, )

Study: PMC3149315
Link: https://pfocr.wikipathways.org/figures/PMC3149315__F1.html
Set type: pathway

Genes (7):
- B3GNT5 (UDP-GlcNAc:betaGal beta-1,3-N-acetylglucosaminyltransferase 5)
- B4GALNT4 (beta-1,4-N-acetyl-galactosaminyltransferase 4)
- A4GALT (alpha 1,4-galactosyltransferase (P1PK blood group))
- B4GALT6 (beta-1,4-galactosyltransferase 6)
- B3GALT4 (beta-1,3-galactosyltransferase 4)
- ST3GAL5 (ST3 beta-galactoside alpha-2,3-sialyltransferase 5)
- GAL (galanin and GMAP prepropeptide)
